chromosome
Arabidopsis thaliana, Gene Ontology annotations

A structure composed of a very long molecule of DNA and associated proteins (e.g. histones) that carries hereditary information.

Identifier: GO:0005694
Parent terms: is a intracellular membraneless organelle
Child terms with annotated genes: nuclear chromosome (123); mitochondrial chromosome (2); chromatin (335); condensed chromosome (79); condensin complex (10); origin recognition complex (7); replication fork (38); cohesin complex (8); Ctf18 RFC-like complex (2); RecQ family helicase-topoisomerase III complex (2); site of DNA damage (14); chromosomal region (85)
Aspect: cellular component
Further genes annotated only to more specific terms: 400
Evidence codes: EXP inferred from experiment; HDA high-throughput direct assay; IBA biological aspect of ancestor; IDA direct assay; IEA electronic annotation; ISS sequence or structural similarity; NAS non-traceable author statement

Genes annotated directly (37):
- AHL1 (AT-hook motif nuclear-localized protein 1): located in, EXP PMID:15604740; IEA
- ASY1 (DNA-binding HORMA family protein): located in, EXP PMID:12186950; IDA PMID:22381039; IEA
- ASY3 (asynaptic protein): is active in, IBA | located in, IDA PMID:22319460; IEA
- AT1G09200 (Histone superfamily protein): located in, EXP PMID:25086063; IEA
- AT1G60460 (uncharacterized protein): located in, NAS PMID:17018031; EXP PMID:26917763; IEA
- AT3G10180 (P-loop containing nucleoside triphosphate hydrolases superfamily protein): located in, IDA PMID:39414927
- AT3G27360 (Histone superfamily protein): located in, EXP PMID:25086063; IEA
- AT3G57060 (binding protein): located in, EXP PMID:25065716; IEA
- AT3G61800 (ENTH/VHS protein): is active in, IBA | located in, IEA
- AT4G15890 (binding protein): located in, EXP PMID:23929493; EXP PMID:25065716; EXP PMID:27385818; IEA
- AT4G24710 (pachytene checkpoint-like protein): is active in, IBA | located in, IDA PMID:26182244; IEA
- AT5G10390 (Histone superfamily protein): located in, EXP PMID:25086063; IEA
- AT5G10400 (Histone superfamily protein): located in, EXP PMID:25086063; IEA
- AT5G65360 (Histone superfamily protein): located in, EXP PMID:25086063; IEA
- ATSPO11-1 (Spo11/DNA topoisomerase VI, subunit A protein): located in, NAS PMID:17018031; IEA
- AtSPO22 (Tetratricopeptide repeat (TPR)-like superfamily protein): located in, EXP PMID:17530928; EXP PMID:18348867; IEA
- Haspin (Protein kinase superfamily protein): located in, EXP PMID:21527018; IEA
- HEI10 (RING/U-box superfamily protein): colocalizes with, IDA PMID:22844245 | located in, IDA PMID:22844245; IEA
- MBD5 (methyl-CPG-binding domain protein 5): located in, EXP PMID:15010609; EXP PMID:15805479; EXP PMID:17208509; IEA
- MBD6 (methyl-CPG-binding domain 6): located in, EXP PMID:15010609; EXP PMID:15805479; EXP PMID:17208509; EXP PMID:18211904; 2 more
- MBD7 (methyl-CPG-binding domain 7): located in, EXP PMID:14605234; EXP PMID:17208509; EXP PMID:18211904; EXP PMID:25593350; 1 more
- MLH3 (MUTL protein homolog 3): located in, IDA PMID:16467846
- MSH5 (MUTS-homologue 5): located in, EXP PMID:18318687; IEA
- RAD51 (RAS associated with diabetes protein 51): located in, IDA PMID:22381039; IEA
- RECQ4A (DNA helicase (RECQl4A)): is active in, IBA | located in, EXP PMID:21265901; IEA
- RHL2 (Spo11/DNA topoisomerase VI, subunit A protein): located in, NAS PMID:17018031; IEA
- SCC3 (sister-chromatid cohesion protein 3): located in, IDA PMID:16176934; IEA
- SIK1 (Protein kinase superfamily protein): located in, HDA PMID:15469496
- SPO11-2 (sporulation 11-2): located in, NAS PMID:17018031; IEA
- SSP5 (SCP1-like small phosphatase 5): located in, HDA PMID:15469496
- SUVH3 (histone-lysine N-methyltransferase, H3 lysine-9 specific SUVH3-like protein): located in, IDA PMID:16928780
- SUVR1 (histone-lysine N-methyltransferase SUVR2-like protein): is active in, IBA | located in, ISS; IEA
- SUVR2 (SET-domain containing protein lysine methyltransferase family protein): is active in, IBA | located in, IDA PMID:25420628; IEA
- SUVR4 (SET-domain containing protein lysine methyltransferase family protein): is active in, IBA | located in, IEA
- SYN1 (Rad21/Rec8-like family protein): located in, IDA PMID:16176934; IDA PMID:19825567
- TOP6B (topoisomerase 6 subunit B): located in, NAS PMID:17018031
- TSK (tetratricopeptide repeat (TPR)-containing protein): located in, EXP PMID:35298257; IEA

Genes annotated directly: located in, IEA (95):
ASHR2, AT1G06760, AT1G07660, AT1G07820, AT1G08170, AT1G13350, AT1G13370, AT1G17520, AT1G51130, AT1G54230, AT1G54240, AT1G54260, AT1G72740, AT1G75600, AT2G28720, AT2G30620, AT2G31410, AT2G37470, AT2G47210, AT3G09480, AT3G20760, AT3G25840, AT3G45930, AT3G46320, AT3G53640,
AT3G53650, AT3G53730, AT4G26701, AT4G40030, AT4G40040, AT5G02570, AT5G08780, AT5G10980, AT5G12910, AT5G59690, AT5G59970, AT5G63690, ATSMC2, AUR3, BUBR1, EMB2656, EMB2775, EMB2795, GAMMA-H2AX, GTC2, GYRA, GYRB1, GYRB2, H2AXA, HEB2,
HIS1-3, HIS4, HMG, HON4, HON5, HTA10, HTA11, HTA12, HTA13, HTA2, HTA4, HTA6, HTA7, HTA8, HTA9, HTB1, HTB11, HTB2, HTB4, HTB9, HTR11, KAC1, MAD2, MEI1, MGH3,
MIM, RAT5, SDG20, SDG37, SDG4, SMC2, SMC3, SMC5, SMC6A, SPT16, SUVH4, TOP1ALPHA, TOP1BETA, TOP3A, TRB1, TRB2, TRB3, TTN7, TTN8, YY1

Genes annotated directly: located in, ISS; IEA (8):
- MRE11 (DNA repair and meiosis protein (Mre11))
- emb2411 (DNA replication helicase)
- SUVR5 (histone-lysine N-methyltransferase SUVR5)
- AT1G61030 (WAPL (Wings apart-like protein regulation of heterochromatin) protein)
- ASY2 (DNA-binding HORMA family protein)
- AT1G11060 (WAPL (Wings apart-like protein regulation of heterochromatin) protein)
- RAD50 (DNA repair-recombination protein (RAD50))
- NBS1 (nijmegen breakage syndrome 1)

Genes annotated directly: is active in, IBA (11):
- RECQL2 (RECQ helicase L2)
- ZYP1a (Myosin heavy chain-related protein)
- AT1G12790 (DNA ligase-like protein)
- ZYP1b (Myosin heavy chain-related protein)
- ATR (Ataxia telangiectasia-mutated and RAD3-like protein)
- RECQI1 (RECQ helicase l1)
- RECQ4B (RECQ helicase L4B)
- TOPII (topoisomerase II)
- AT1G27880 (DEAD/DEAH box RNA helicase family protein)
- RecQl3 (DEAD/DEAH box RNA helicase family protein)
- RECQSIM (RECQ helicase SIM)

Complexes and other annotated entities (2):
- SPO11 DNA endo-reduplication complex: located in, NAS PMID:17018031
- SPO11 meiotic recombination initiation complex: located in, NAS PMID:17018031
